microRNA set: NONMMUG007228
Species: Mus musculus
Database: miEAA, NPInter mature

microRNAs (29):
mmu-miR-10b-5p mmu-miR-1192 mmu-miR-129-2-3p mmu-miR-136-5p mmu-miR-139-5p mmu-miR-155-5p mmu-miR-184-3p mmu-miR-185-5p mmu-miR-186-5p mmu-miR-18a-5p mmu-miR-18b-5p mmu-miR-199a-5p mmu-miR-199b-5p mmu-miR-1a-3p mmu-miR-206-3p mmu-miR-335-5p mmu-miR-409-3p mmu-miR-495-3p mmu-miR-532-5p mmu-miR-542-3p mmu-miR-5624-3p mmu-miR-6240 mmu-miR-6339 mmu-miR-6349 mmu-miR-6382
mmu-miR-6386 mmu-miR-682 mmu-miR-7a-5p mmu-miR-7b-5p
